Gene set: RNA expression variant WBPhenotype:0000113
Species: Caenorhabditis elegans
Database: WormEnrichr library Phenotypes WormBase 2018
Set type: genes associated with a phenotype

Genes (16):
- fem-1 (Sex-determining protein fem-1)
- prg-1 (Piwi-like protein 1)
- C25A1.16 (uncharacterized protein)
- rgr-1 (Mediator of RNA polymerase II transcription subunit 14)
- nol-56 (Nucleolar protein 56)
- nhr-80 (Nuclear hormone receptor family member nhr-80)
- glp-1 (glp-1/Notch intracellular domain)
- rrf-3 (RNA-directed RNA polymerase)
- dcr-1 (Death-promoting deoxyribonuclease)
- nst-1 (Guanine nucleotide-binding protein-like 3 homolog)
- nola-3 (Putative H/ACA ribonucleoprotein complex subunit 3)
- alg-1 (Protein argonaute-1)
- xol-1 (XO lethal protein 1)
- lin-12 (lin-12/Notch intracellular domain)
- eri-1 (3'-5' exonuclease eri-1)
- eif-6 (Eukaryotic translation initiation factor 6)
